# hsa-miR-4804-3p

Organism: Homo sapiens
Source: Harmonizome dataset TargetScan Predicted Conserved microRNA Targets
Set type: microRNA
Association: target gene-microRNA associations predicted using conserved miRNA seed sequences
Measurement: association by computational motif search

Genes (232):
PGM2, GDF6, PARD6G, GMFB, MGAT4A, MYLK3, PAQR3, LPAR6, PHF20L1, AMOT, PARP1, TEX15, KHDRBS3, G3BP2, DKK1, PFDN4, CLK4, IPMK, SEMA3E, ZC3HAV1, PRMT8, RPS6KA3, MACROH2A1, SDCBP, PGM5,
CTNND2, BRWD1, TMEM70, THTPA, CREB5, CACNG4, FAT3, ZFHX3, YWHAH, OTUD7B, NOLC1, CTBP1, UTP14A, STYX, THAP11, IGDCC4, KY, SLC71A2, PDYN, NEFM, PATJ, ZRANB1, RASSF3, SCN8A, PDCD4,
HNRNPA0, ZFHX4, VIPR1, TPM3, EBF3, MIER3, BCL2L1, SCN2B, IAPP, MCM10, ACVR2B, ST18, ZEB2, CSNK1G3, PAIP2, RGS7BP, COL5A3, MOSMO, NSUN4, DCAF7, SLC9A2, USP14, VGLL3, SOX11, CANX,
TRAPPC8, LIMD2, TLE4, ADNP, SLITRK1, FOS, KLF4, FGD4, TET1, NPEPL1, ZC3H18, GID4, RHEB, NPR3, AOX1, OAZ2, AASDHPPT, CPT2, CROT, FOXP2, USP9Y, WBP1L, ARL8A, RELN, NCAPG,
C3orf70, ACOT13, PRDM6, DISP3, SZRD1, TRIM67, GABRB3, JPH1, ZNF81, TSHZ3, PDS5A, MSH3, KIAA1210, PPIP5K1, CCL20, C1QTNF7, SRSF3, FLI1, USP32, HERPUD2, DCAF12, GPR180, PRDM8, SYT1, ATRN,
SLC35C1, SOX10, SP3, THBS2, LUZP2, CNTNAP2, SUZ12, IL6ST, CUX2, EMP1, PPM1D, DUSP4, MN1, SCML4, SNX1, GLCE, VPS26B, RARA, PRDM16, BORCS7, MYT1L, NIPA1, RYR3, RCOR3, GRIA2,
TMCC1, SAMD12, ARMC8, TTC39C, FUNDC2, PTCHD1, CRAMP1, RIC8B, ARL4C, GRPR, OTUB2, PDK3, PLCG1, SLC6A1, CASK, TFAP4, RORA, SCN1A, BTRC, PTPN21, LRP6, DDX3X, IL33, PPM1F, ANKRD33B,
ETNK1, ATXN7L1, KPNA6, NOVA1, RANBP10, LPCAT2, AP3M1, MEGF9, NETO1, TOR1AIP2, TBC1D12, XPO4, TMEM25, TANC2, ARID1B, ZBTB47, GDF11, DCX, SMARCC2, XIAP, TBC1D30, CDH6, RICTOR, ANK3, ZDHHC15,
HECW2, ITGA2, HIC2, FRMPD4, KATNAL1, CACNA1E, EVI5, RAB11A, PCGF5, SPRED1, USP37, AEBP2, NUDCD3, TET3, CISD2, USP46, SCRT2, CPSF6, GREM1, CDC42BPA, CPD, FAM199X, RTKN2, FOXN3, UHMK1,
AAK1, DPH3, RASAL2, ZNRF3, KPNA1, CNOT6L, GNS

Link: http://www.targetscan.org/cgi-bin/targetscan/vert_70/targetscan.cgi?mirg=hsa-miR-4804-3p
